# Migrating Cancer Stem cell:Liver

Organism: Homo sapiens
Source: Enrichr library CellMarker Augmented 2021
Set type: marker genes of a cell type
Resource: http://biocc.hrbmu.edu.cn/CellMarker/

Genes (99):
TMC4, TINAGL1, PEAR1, RBM47, CDCP1, ZG16B, TMC5, ZNF185, CHMP4C, LCN2, TSPAN1, SLC52A3, CLDN7, TNS4, EHF, ADGRF1, TMEM184A, FXYD3, RAB27B, GRHL2, EREG, GJB4, STXBP2, ARHGEF34P, PDZK1IP1,
DOCK5, OR2A7, PKP3, GJB5, CTAGE4, TMEM61, FGFBP1, VAMP8, SERPINB1, IL18, MACC1, SPINT1, ITGA2, CAPN1, MYEOV, VCL, AP1M2, C19orf33, SCNN1A, SLC16A5, CD9, TMEM92, C6orf132, GABRP, SERPINB5,
SFN, ALS2CL, KRT8, PLEKHG6, ELF3, C1orf116, COL17A1, DUOXA1, ARHGAP18, TOR4A, B3GNT3, GJB3, PLEK2, F2RL1, EPHA1, DYTN, ST14, ARHGEF5, MALL, ATP2C2, TMEM40, PRSS22, EVPL, TNFRSF10A, CBLC,
ANXA3, ABCC3, LAMB3, TMBIM1, SACK1F, LIPH, KRT15, CXCL3, AREG, PLPP2, CYP2S1, TACSTD2, VDR, TFCP2L1, CLDN4, MST1R, ARHGEF35, MPL, IRF6, LTBR, CD164L2, F11R, LAMC2, SPINT2
